Cricetiscus campbelli: curated Gene Ontology annotations
Source: UniProt-GOA
Evidence codes: ISS sequence or structural similarity

mitochondrial inner membrane (cellular component, GO:0005743)
- MT-CYB (Cytochrome b): located in, ISS
